Organism: Caenorhabditis elegans
Source: WormEnrichr library GO Biological Process AutoRIF Predicted zscore
Set type: genes predicted for the term from their co-expression with genes already linked to it

Genes (200):
aap-1, ani-1, apc-1, ari-1.4, athp-1, athp-2, bath-19, brf-1, C08F8.3, C16C8.12, C27D9.1, C27F2.7, C28A5.1, C30G12.6, C32D5.10, C49F5.6, C50B6.3, C50E3.5, C50F2.2, cbd-1, cdc-25.1, cdt-2, ced-3, chl-1, chs-1,
citk-2, clk-2, coh-4, cpb-3, cpg-1, cye-1, cyk-4, D1044.6, daf-18, deps-1, dgtr-1, dna-2, dnsn-1, dog-1, drsh-1, dsb-2, dscc-1, duo-1, duo-3, ect-2, egg-2, egg-3, eri-1, F26G1.1, F45F2.10,
F46B6.5, F52B5.2, F54E12.2, F56C9.6, F56D2.2, F57C9.4, fem-3, gla-3, gld-3, glh-3, glp-1, gon-14, gon-4, gsox-1, H04D03.2, H05L14.2, har-2, hcp-1, hcp-4, herd-1, heri-1, him-1, him-17, hira-1, hop-1,
hpo-40, hrde-1, hrpk-2, hsr-9, htp-3, icp-1, ifet-1, ima-1, ima-2, ints-2, isw-1, K05C4.4, K09D9.12, K09E3.7, K11H3.4, K11H3.8, K12D12.5, klc-1, klp-19, lex-1, lin-54, lotr-1, M01F1.8, mbtr-1, mcm-10,
memi-1, memi-2, memi-3, mes-4, mex-1, mex-5, mip-1, mip-2, mre-11, msh-2, msh-6, mut-7, nasp-2, nefr-1, nemp-1, nfx-1, nmy-2, nos-1, npp-10, npp-14, ntl-2.2, oops-1, orc-1, orc-4, pgap-1,
pid-5, pig-1, plk-1, pold-1, pole-1, polq-1, puf-11, puf-3, puf-5, puf-8, pup-2, R06C7.2, R10H10.7, R119.1, rad-54.L, rcor-1, rev-3, rga-3, rme-2, rmh-1, rnp-8, rod-1, rpap-2, rrf-3, rsa-2,
rtel-1, samp-1, scc-1, scc-3, sep-1, set-14, set-5, sin-3, smc-4, smc-5, smc-6, smgl-2, snpc-1.2, snpc-4, spd-5, sqv-5, sumv-1, sun-1, syp-5, T07C4.3, T24D1.2, T24D1.3, T26A5.2, tbc-2, tbcd-1,
tdpt-1, tim-1, usip-1, usp-48, W03C9.2, W05F2.6, W06B4.1, wago-1, wdr-5.3, wee-1.3, xnd-1, xpf-1, Y119C1A.1, Y43E12A.3, Y57A10A.1, ythc-2, zif-1, zim-3, ZK809.5, ZK973.1, ztf-1, ztf-20, ztf-8, zwl-1, zyg-9

Gene set: mitotic DNA replication (GO:1902969)
